Relations of Homo sapiens IGFBP3 in MSigDB transcription factor motif sets, through Pathway Commons

IGFBP3 has its expression controlled by MYOD1; REPIN1.